Organism: Homo sapiens
Source: DisGeNET, curated associations
Class: Disease or Syndrome

Associated genes (7):
- ARG1 (arginase 1): score 0.30; CTD; 1 papers
- CNR2 (cannabinoid receptor 2): score 0.30; CTD; 1 papers
- POMC (proopiomelanocortin): score 0.30; CTD; 1 papers
- SKIC2 (SKI2 subunit of superkiller complex): score 0.30; GENOMICS_ENGLAND; 1 papers
- SKIC3 (SKI3 subunit of superkiller complex): score 0.30; GENOMICS_ENGLAND; 1 papers
- TRPM7 (transient receptor potential cation channel subfamily M member 7): score 0.30; CTD; 1 papers
- EIF2AK4 (eukaryotic translation initiation factor 2 alpha kinase 4): score 0.30; CTD; 1 papers

Disease: Immune System Diseases
UMLS: C0021053
